GO term: sphingolipid catabolic process
Species: Caenorhabditis elegans
Database: Gene Ontology annotations
Description: The chemical reactions and pathways resulting in the breakdown of sphingolipids, any of a class of lipids containing the long-chain amine diol sphingosine or a closely related base (a sphingoid).
Identifier: GO:0030149
Synonyms: sphingolipid breakdown; sphingolipid catabolism; sphingolipid degradation
Parent terms: is a sphingolipid metabolic process; is a lipid catabolic process
Child terms with annotated genes: sphingomyelin catabolic process (4); glycosphingolipid catabolic process (8); ceramide catabolic process (9)
Aspect: biological process
Evidence codes: IBA biological aspect of ancestor

Genes annotated directly: involved in, IBA (4):
spl-1, spl-2, spl-3, T27F6.6

Further genes annotated to more specific terms (13):
- asm-1 (Sphingomyelin phosphodiesterase 1)
- asm-2 (Sphingomyelin phosphodiesterase 2)
- asm-3 (Putative sphingomyelin phosphodiesterase asm-3;Sphingomyelin phosphodiesterase)
- C29E4.10 (Putative galactocerebrosidase)
- gba-1 (Putative glucosylceramidase 1)
- gba-2 (Putative glucosylceramidase 2)
- gba-3 (Putative glucosylceramidase 3)
- gba-4 (Putative glucosylceramidase 4)
- hpo-13 (Non-lysosomal glucosylceramidase)
- mlt-8 (uncharacterized protein)
- R05D11.9 (Sphingomyelin phosphodiesterase 4)
- R08F11.1 (Glycosyl-hydrolase family 116 catalytic region domain-containing protein;Non-lysosomal glucosylceramidase)
- W02F12.2 (Alkaline ceramidase)
